Organism: Homo sapiens
Source: Harmonizome dataset HMDB Metabolites of Enzymes
Set type: metabolite
Association: protein-metabolite associations by manual literature curation
Measurement: association by literature curation

Genes (34):
- DGAT1 (diacylglycerol O-acyltransferase 1)
- PNLIPRP2 (pancreatic lipase related protein 2 (gene/pseudogene))
- APOA1 (apolipoprotein A1)
- CPT1B (carnitine palmitoyltransferase 1B)
- CETP (cholesteryl ester transfer protein)
- LIPC (lipase C, hepatic type)
- APOC3 (apolipoprotein C3)
- MGLL (monoglyceride lipase)
- CPT1A (carnitine palmitoyltransferase 1A)
- PNLIP (pancreatic lipase)
- DGAT2 (diacylglycerol O-acyltransferase 2)
- LIPA (lipase A, lysosomal acid type)
- SLC27A1 (solute carrier family 27 member 1)
- MTTP (microsomal triglyceride transfer protein)
- MOGAT2 (monoacylglycerol O-acyltransferase 2)
- LIPF (lipase F, gastric type)
- LIPE (lipase E, hormone sensitive type)
- LIPG (lipase G, endothelial type)
- APOB (apolipoprotein B)
- LPL (lipoprotein lipase)
- MOGAT3 (monoacylglycerol O-acyltransferase 3)
- APOA5 (apolipoprotein A5)
- CEL (carboxyl ester lipase)
- CD36 (CD36 molecule (CD36 blood group))
- PNPLA3 (patatin like domain 3, 1-acylglycerol-3-phosphate O-acyltransferase)
- PNLIPRP1 (pancreatic lipase related protein 1)
- CPT2 (carnitine palmitoyltransferase 2)
- MOGAT1 (monoacylglycerol O-acyltransferase 1)
- CES1 (carboxylesterase 1)
- PLB1 (phospholipase B1)
- APOA4 (apolipoprotein A4)
- APOE (apolipoprotein E)
- PNPLA4 (patatin like domain 4, phospholipase and triacylglycerol lipase)
- P4HB (prolyl 4-hydroxylase subunit beta)

Gene list: TG(14:0/18:4(6Z,9Z,12Z,15Z)/18:3(9Z,12Z,15Z))
Link: http://www.hmdb.ca/metabolites/HMDB42804
